Factor: BRPF1 (bromodomain and PHD finger containing 1)
Species: Homo sapiens
Database: ChIP-Atlas target genes
Method: ChIP-seq peaks within 1 kb of the transcription start site, averaged over public experiments; at most 1,000 genes are listed

Genes ranked by mean peak score (1000):
DENR, ERCC6L2, CDK12, STXBP4, COX11, ANKFY1, SLC25A11, RNF167, TMEM209, ASXL1, SKA3, MRPL57, TMEM18, PRDX1, MAP2K2, CDC5L, SMG5, ARF3, PUF60, BTBD10, NAA38, CYB5D1, TUBGCP5, DRC4, RPS19,
LUC7L2, DBR1, EEF1A1, MAP10, NCOA4, ZZZ3, STYXL1, MAD1L1, PPP4R3B, CFAP70, CHAF1A, COQ9, CIAPIN1, ERGIC2, TIPIN, RPS11, COPB2, PSMD5, NOP14, GRK4, RPL12, LRSAM1, QRICH1, SEC62, AKAP11,
IREB2, ZBED11, TAS1R1, NOL9, RPL10A, EIF5, SLC15A4, WDR73, MAPK14, VMAC, NDUFA11, YOD1, SUGP1, MAU2, STRIP1, ECHS1, UHRF2, MBTPS1, PURA, MARCHF7, VDAC3, FAM135A, PLOD2, PBLD, HNRNPH3,
GMPPA, SMIM10L1, PRH1-TAS2R14, XPC, LSM3, PTPN4, TRAPPC2, OFD1, SCAMP5, MMS22L, RICTOR, NCAPG, LAMP1, COX7B, ETFA, CAND1, NPAS4, COASY, MTRNR2L8, TTC23, LRRC28, MED1, RPS28, NDUFA7, AKAP1,
METTL16, MICOS10-NBL1, MICOS10, DCTN2, NOL11, ZNF286A, ATP1B3, NAA35, DNAJC27, CHUK, HSBP1, SRCAP, MRPS7, LOC730183, GGA3, PAM, PFKFB2, NANP, ATF2, RPL17-C18orf32, RPL17, EIF4A2, BANP, MATR3, HASPIN,
SLC25A4, USP25, KBTBD6, ZKSCAN2, RFC5, CDC20, CLPTM1, ZNF512B, HSPA4, MYEF2, CTXN2, WDR27, C6orf120, HELLS, CCT8, FSIP1, IKZF5, ACADSB, CEP350, IFRD1, MPC2, DCAF6, CD2AP, CD34, SPDL1,
TAB3, HERC1, WDR77, RBM26, ATP5PB, ZCCHC14, MSL2, SPAG16, TGOLN2, INTS13, FGFR1OP2, CCNC, ZNF414, ICMT, ZNF639, NFIA, IRF2BP2, JMJD1C, TMCO1, RBM15, HOXB2, JOSD2, MICU2, CITED2, ZNF346,
CHODL, AGBL3, TTC32, LTV1, SUPT5H, C6orf89, POLR2E, ATF7-NPFF, ATF7, PIK3CA, HMGA2, DARS1, RPL26, PKDCC, ARSB, GALNT7, ATP1B1, EHD1, RELCH, PIGN, IL17D, POP7, PSMD2, SMG7, DDHD2,
ZBTB46, STK17A, KIAA1191, RPL27A, SPRTN, MRTFB, EXOC8, MPRIP, RPS6, CUL3, ZFC3H1, THAP2, PHF12, GRB2, ARGLU1, RPS15, PTGIS, TTC9C, SHPRH, REEP3, NUCLEOLIN, MTRNR2L2, HNRNPUL2, GPBP1, PXMP2,
POLE, TRPS1, SOX4, NFYC, MTMR8, RBPMS, TRA2B, SRSF10, RAB33B, C5orf24, PPP1CB, OSR1, PPP2R3A, PDRG1, TADA3, ARPC4-TTLL3, ARPC4, EFHC1, USP54, EPHB3, ZFP91, SYPL1, LPXN, SMC4, SCD,
IFT80, TFDP2, BTG3, ZBTB2, SPEN, TTC9, ZFHX3, NAA16, MTRF1, FOXD1, NRBF2, NBL1, MACROH2A1, USP1, PRDM2, CA2, PACS2, BRF1, EIF4A1, UBR3, RAD21, C1orf74, CPSF6, POLDIP3, CCDC77,
CNP, HMGCR, SUV39H1, GNB4, AGO2, CCNJ, GPATCH3, BAZ2B, PHC3, RAB1B, HNRNPA0, ACTA2, SRP19, NKRF, EIF4G1, XRN1, UBE2D3, CBFB, RPL7A, MED22, DISP1, SAXO1, RRAGA, NSMAF, SRSF2,
MFSD11, EFR3A, ATP11B, SLC1A5, AKIRIN2, TPM4, UPF3A, LBR, DUSP6, VWA8, PELI1, LMO2, ETS1, ETF1, CYC1, AP2M1, OSGIN2, ZNF317, DOP1B, RNPC3, USP37, TOX, CNOT9, NFKBIZ, ANKRD13C,
ADGRL2, SPRY2, PROM1, PLAGL1, ITPRID2, EYA1, LRIG3, LATS2, NPTN, SSR4, NSUN3, IDH3G, DHFR2, HPGD, GRWD1, GDNF, BAZ1B, ADAT1, FZD6, BAG2, WASL, PCOLCE2, ASF1A, TCF21, SPRY4,
PMF1-BGLAP, PMF1, DUSP16, CAMSAP2, PPP1R13B, SLC35B4, MECOM, TRAF3, PHACTR2, C21orf91, AHCTF1, ATAD2, DHX37, PPP1R42, PTMA, NIBAN1, FAM50B, SS18L1, PSMA7, SPMAP2L, SRRT, SNX5, MGME1, HECTD1, ZNF850,
DYNC1H1, SENP6, LAMB1, SEPTIN7, KIT, HTR5A, TRIM24, PLSCR1, TSC22D1, MTA2, DYNC2I1, GPR20, FGFR2, FHIP2A, CCT5, CCNT1, ATPSCKMT, APLP2, MARVELD1, LIN7C, EIF4A3, NFIB, ZFP36L2, MDFIC, HAND1,
OAZ1, NECAB1, IGF2BP2, ACSL3, GID8, DIDO1, CAPZA2, APP, PGM5, MAP1LC3B, FBXO31, ZNF703, PPP1R15B, NR2F6, LRCH1, RC3H2, OGFR, UBE2J1, INKA2, DDX20, TMEM183A, FUS, RPL8, RFC3, SQLE,
RWDD2B, CEP63, ASH2L, ANAPC13, DAP, SLC19A2, ME1, ZYG11A, STIM2, RGL1, ARPC5, SIX1, ANKRD10, PPP2R5A, PSPC1, TMSB4X, PHC2, MAGEF1, LUC7L3, CBX3, SPATS2L, FASTKD2, USP34, TMEM131, LBH,
RABEP1, NPR3, FAM76A, CDKN1B, AGAP3, HNRNPLL, SKA2, MAML1, SSBP4, SLC12A2, SETDB2, CAB39L, ARF1, TCF12, TAOK1, SYNCRIP, TRAF5, FSTL1, POU4F1, MIS18BP1, MARK3, CLIC4, CDCA4, RPS7, SPTBN1,
SPRY1, PLEKHF2, ZC3H7B, RND3, RANGAP1, CHORDC1, AGL, SMNDC1, GLI3, CD46, RAC1, MAP3K7, MAK16, AKAP13, UBE2D2, WDR26, TP53BP2, KCNE4, ZCCHC3, PSMA1, PDE3B, TRIB2, PTEN, PABPC4, KLLN,
FARP1, BMPR1A, ZFYVE16, DDX19B, DCUN1D1, AARS1, BPNT2, ARSJ, VPS54, SLC39A7, RXRB, NIPBL, MKRN1, ETV5, SERBP1, GLG1, RPL23A, MCL1, GPC4, ATR, SMARCD2, SLC38A1, RNF7, PBX1, RIMS2,
ZFHX4, YEATS2, ETS2, DVL3, CUEDC1, TOP1, CADPS2, PPP4R3A, DICER1, HNRNPAB, CTPS1, MLXIP, ADRM1, ADNP, ZNF362, STIP1, PSMB2, HINT1, HDGF, COL26A1, ATP5F1B, SSH1, HIC1, BASP1, ZNF582,
THAP1, SGCE, PEG10, LHFPL2, RASL11A, HOXA11, DNMBP, CTBP2, CDC42BPA, SLC25A36, HNRNPF, DGKH, ASAP2, UBL3, SEC22C, NKTR, KMT2C, PAXBP1, TRIB1, SEPTIN9, ILKAP, SYDE2, ATP2A2, ZBTB38, BMPR2,
EFCC1, CFAP92, ARID2, PDLIM3, HP1BP3, GUCY1A1, FANK1, ARHGAP35, USP7, THADA, DYRK1A, RBPJ, NRIP1, MYSM1, TBXAS1, PCBP1, HIPK2, FBXO11, RERE, DTD2, CTDSP2, ZMYM3, NCKAP1, FABP5, SFRP1,
LEMD2, FBN2, TOMM20, IMP3, IGDCC3, UBE2O, TOP2B, SLC30A5, AANAT, ZBTB37, KRCC1, ANAPC5, PLXDC1, LSM14A, EMD, YWHAQ, LRP5, HMGN1, PKNOX2, PITX1, MTDH, HSPA9, FAM174C, AURKAIP1, TNPO1,
SKP1, SGO1, PRKD3, MKI67, WEE1, TNFAIP8, REPS1, PRKD2, RNF141, CCAR1, VMP1, SUMO2, PTRH2, LSM8, FOXP1, EEF2, CPVL, CHN2, CDH11, ZNF281, TBK1, SLC41A3, RPL13, MSRB3, ZC3HAV1,
YY1, TSHZ1, OTULIN, FDFT1, SNRPC, KSR2, RPS6KA2, FXR1, CSNK1A1, CCDC8, ARHGAP5, TPRA1, ITPRIP, WHAMM, TIAM1, MYH10, LOC150051, HSP90AA1, EGLN1, BRI3, SLK, RYK, INSIG1, GGNBP2, SACK1D,
EDNRA, C6orf62, TRIM37, TMEM233, SMC1A, RIBC1, NAE1, ABCC5, IGFBP7, CNPY2, YWHAG, RHEB, KAT6A, CUL1, ANAPC7, SLC12A7, SDHA, DNAJA3, CCDC127, PTGR3, PAFAH1B1, GGPS1, CHIC2, ARID4B, ALDOA,
PARPBP, NUP37, KDM2A, SDC2, SAP18, PAQR9, INPP1, CSDE1, TBX2, SLC39A9, SIPA1L2, PUM2, PLSCR4, PABPC1, ERH, TSPYL5, SPATA33, GUCY1B1, CDC42EP3, STK24, JPT1, ZNF219, KPNA2, FASN, EIF2B5,
CCND2, ZDHHC20, UVRAG, PTBP1, PNRC2, HSP90AB1, GOLGA7, EEA1, PRICKLE1, PHLDA1, LMNA, NAV1, CUL5, ARMC9, ABRACL, TDRD3, PCNX1, MRPL12, GSTO1, CHURC1-FNTB, CHURC1, CHSY1, UQCRFS1, SIPA1L1, RCC1,
CLPX, SH3D19, RNF19A, HUNK, DPY19L4, ZNF92, UPF1, EN2, EMILIN1, CLP1, NEK6, MRPS14, MAPKAPK2, GABPA, ERAP1, ATP5PF, TARDBP, SLC4A7, SF3B3, GOLPH3, FNDC3B, COG4, CHST12, RGPD2, RGPD1,
RDH14, EXT1, DOCK7, KDELR2, IER5, FUBP1, DNAJB4, BORCS5, SREK1, MGAT4A, GLCE, EIF3B, SRSF7, SOCS5, ROCK2, REV3L, HSPH1, EIF4H, ZNF254, UBXN4, RNF169, RAN, PDS5B, NR2F2, MTFR1L,
ZSWIM7, TTC19, PSPH, LOXL3, KCTD12, FHL3, DOK1, CCT6A, BRD1, AGA, LRP12, HNRNPU, ANO6, TSLIG1, TENT4A, RBBP4, LSM14B, EIF4EBP2, CREB3L2, VDAC1, PPP1R35, PCOTH, MIPEP, IFI27L1, HMCN1,
GORASP2, GCFC2, FLNC, DDX24, SNX18, PDCD6, BAG3, TBC1D12, RPS23, RPL21, RAF1, PTPN9, EVA1B, BRIX1, ATP6AP1L, SSBP3, ODC1, LENG9, ITPKB, ENO1, CHMP4B, BCAS3, TBX3, MED13, FBN1,
ZNF566, SLC38A2, SCARB1, RPGRIP1L, PSMG1, MAP4K3, GFOD1, FTO, ANAPC4, ABCC10, WWTR1, PLXNA2, NPM1, MOB1A, H3-3B, GDI2, CCDC117, ARID1A, ZMAT3, XBP1, WRNIP1, TSC22D3, RNF187, RASL11B, HOXD1,
SPECC1, SF1, RPS15A, PIK3R3, OXR1, NCK1, EML4, CSNK1G3, ATP10D, ARMC8, WWP1, U2SURP, SREBF2, SLC25A25, RIPK2, PSMB1, PPP5D1P, PPP1R2, PLAT, PIGC, NAIF1, SLC71A1, INTS8, ELK4, CALM3,
PRXL2A, NBPF1, CCNE1, ANO1, SLC25A40, FBXW4, FAM110B, EPB41L2, EIF1B, DBF4, ARL8A, USP53, TIA1, STRN4, PPP6R3, FKRP, BMPR1B, ZNF217, TENT4B, SLC35E1, PDIA4, EBF3, LEMD3, FXN, COX18,
CDK1, SMAD5, SLU7, KPNA3, AP3D1, TSPAN5, SBNO1, RPS20, PIK3CB, MKLN1, DMTF1, AUTS2, ALKAL2, AGFG2, YIPF3, USP47, RNF10, POLR1C, MYCBP2, ITSN2, C1QBP, ABCC4, VEZT, TSPYL1, FGD6,
EIF1AD, DSE, DMXL1, BANF1, BAHCC1, RWDD2A, PGM3, PCIF1, MARK1, DZIP1L, CCNF, ADAMTS1, UBE2H, TNS3, KCMF1, HSPA5, CDKN2C, AP1G1, RB1, PTK7, EP300, USP12, SAFB2, SAFB, PPM1B,
NOM1, MARCHF6, LIG4, ELK3, CFL2, ABHD13, PCMTD1, MAP3K20, ELP5, CTDNEP1, ARRB1, ADO, UBQLN1, TMEM204, TMEM163, TLCD3A, PCDH9, FADD, BTG2, RPS2, PURB, BIRC6, UBN2, STXBP5, SPC25
